Disease: autosomal dominant Emery-Dreifuss muscular dystrophy 5
Species: Xenopus tropicalis
Database: Alliance of Genome Resources disease annotations
Description: An Emery-Dreifuss muscular dystrophy that has material basis in an autosomal dominant mutation of the SYNE2 gene on chromosome 14q23.2.
Identifier: DOID:0070250
Synonyms: EDMD5; Emery-Dreifuss muscular dystrophy 5; SYNE2-related condition
Parent terms: is a autosomal dominant disease; is a Emery-Dreifuss muscular dystrophy
Evidence codes: IEA electronic annotation

Associated genes (1):
- syne2 (spectrin repeat containing, nuclear envelope 2): implicated via orthology, IEA based on SYNE2 (Hsa)
